# Fibroblast, Brain

Organism: Mus musculus
Source: CellMarker 2.0
Tissue: Brain
Condition: normal

Marker genes (8):
- COL1A: experiment (PMID 32295886)
- COL3A: experiment (PMID 32295886)
- Col3a1 (collagen, type III, alpha 1): experiment (PMID 31411560)
- Dcn (decorin): experiment (PMID 31411560)
- Fgfr1 (fibroblast growth factor receptor 1): experiment (PMID 32295886)
- Fn1 (fibronectin 1): experiment (PMID 32295886)
- Pdgfra (platelet derived growth factor receptor, alpha polypeptide): experiment (PMID 31411560, 34598318)
- Pdgfrb (platelet derived growth factor receptor, beta polypeptide): experiment (PMID 31411560)

Cell Ontology: CL:0000057
Papers: Molecular and anatomical organization of the dorsal raphe nucleus. eLife 2019 (PMID 31411560) | Redefining the heterogeneity of peripheral nerve cells in health and autoimmunity. Proceedings of the National Academy of Sciences of the United States of America 2020 (PMID 32295886) | Identification of distinct and age-dependent p16 High microglia subtypes. Aging cell 2021 (PMID 34598318)
